GO term: acetolactate synthase complex
Species: Mus musculus
Database: Gene Ontology annotations
Description: A dimeric (a large and a small chain) or tetrameric (two large and two small chains) enzyme complex. Catalyzes the formation of acetolactate from pyruvate.
Identifier: GO:0005948
Synonyms: acetohydroxyacid synthase complex
Parent terms: is a transferase complex; part of cytoplasm
Aspect: cellular component
Evidence codes: IBA biological aspect of ancestor

Genes annotated directly (1):
- Hacl2 (2-hydroxyacyl-CoA lyase 2): part of, IBA
